Organism: Homo sapiens
Source: Harmonizome dataset GAD Gene-Disease Associations
Set type: disease
Association: gene-disease associations curated from genetic association studies
Measurement: genetic association by data aggregation from genome-wide association and other genetic association studies

Genes (9):
- ADRB2 (adrenoceptor beta 2)
- ACE (angiotensin I converting enzyme)
- AGTR2 (angiotensin II receptor type 2)
- APOB (apolipoprotein B)
- ADRB3 (adrenoceptor beta 3)
- AGT (angiotensinogen)
- ADRB1 (adrenoceptor beta 1)
- MMP9 (matrix metallopeptidase 9)
- AGTR1 (angiotensin II receptor type 1)

Gene set: hypertension; hypertrophy, left ventricular; left ventricular hypertrophy
disease cluster belonging to disease group cardiovascular (Genetic Association Database)
